Cytoplasm
Mus musculus, miEAA, RNALocate mature

microRNAs (8):
mmu-miR-122-5p, mmu-miR-138-5p, mmu-miR-214-3p, mmu-miR-29a-3p, mmu-miR-29b-2-5p, mmu-miR-29b-3p, mmu-miR-338-5p, mmu-miR-7a-5p
